Organism: Mus musculus
Source: miEAA, miRPathDB WikiPathways mature

microRNAs (10):
- mmu-miR-125a-5p
- mmu-miR-135a-2-3p
- mmu-miR-143-3p
- mmu-miR-155-5p
- mmu-miR-181c-3p
- mmu-miR-20a-5p
- mmu-miR-34a-3p
- mmu-miR-410-5p
- mmu-miR-5100
- mmu-miR-7a-5p

microRNA set: IL-6 signaling Pathway
